Organism: Homo sapiens
Source: Harmonizome dataset WikiPathways Pathways 2024
Set type: pathway
Association: protein-pathway associations from curated pathways
Measurement: association by literature curation

Genes (11):
- CLIP1 (CAP-Gly domain containing linker protein 1)
- DCX (doublecortin)
- DYNC1H1 (dynein cytoplasmic 1 heavy chain 1)
- NDEL1 (nudE neurodevelopment protein 1 like 1)
- NUDC (nuclear distribution C, dynein complex regulator)
- PAFAH1B1 (platelet activating factor acetylhydrolase 1b regulatory subunit 1)
- PAFAH1B2 (platelet activating factor acetylhydrolase 1b catalytic subunit 2)
- PAFAH1B3 (platelet activating factor acetylhydrolase 1b catalytic subunit 3)
- RELN (reelin)
- TUBA1A (tubulin alpha 1a)
- VLDLR (very low density lipoprotein receptor)

Gene list: PAFAH1B1 copy number variation
Link: https://www.wikipathways.org/pathways/WP5409.html
